GO term: regulation of signal transduction
Species: Candida parapsilosis CDC317
Database: Gene Ontology annotations
Description: Any process that modulates the frequency, rate or extent of signal transduction.
Identifier: GO:0009966
Parent terms: is a regulation of cell communication; is a regulation of signaling; is a regulation of response to stimulus
Regulates: regulates signal transduction
Child terms with annotated genes: regulation of G protein-coupled receptor signaling pathway (2); positive regulation of signal transduction (15); negative regulation of signal transduction (29); regulation of intracellular signal transduction (44); regulation of glucose mediated signaling pathway (5)
Aspect: biological process
Evidence codes: IEA electronic annotation

Genes annotated directly (2):
- CPAR2_400740 (uncharacterized protein): acts upstream of or within, IEA
- CPAR2_402650 (uncharacterized protein): acts upstream of or within, IEA

Further genes annotated to more specific terms (47):
ASC1, BUB2, CDC14, CDC28, CDC5, CDC55, CHK1, CMK2, CPAR2_105560, CPAR2_200340, CPAR2_205510, CPAR2_212950, CPAR2_301250, CPAR2_600900, CPAR2_703120, CPAR2_704020, CPAR2_801550, CSC25, CST20, GCN2, GCN3, GEA2, GLC7, IPL1, MKC1,
MKK2, MOB1, OFD1, PDE1, PDE2, PKC1, PTC1, PTC2, PTP2, RAD6, RAS1, RGD1, RHB1, RHO2, RPS23A, RTS1, SCH9, SEC7, SNF1, SST2, TPD3, TSC2
